hereditary spastic paraplegia 56
Xenopus tropicalis, Alliance of Genome Resources disease annotations

A hereditary spastic paraplegia that has material basis in mutation in the CYP2U1 gene on chromosome 4q25.

Identifier: DOID:0110808
Synonyms: autosomal recessive spastic paraplegia 56; autosomal recessive spastic paraplegia-56 with or without pseudoxanthoma elasticum; autosomal recessive spastic paraplegia type 56; CYP2U1-RELATED CONDITION; SPG56
Parent terms: is a autosomal recessive disease; is a hereditary spastic paraplegia
Evidence codes: IEA electronic annotation

Associated genes (1):
- cyp2u1 (cytochrome P450 family 2 subfamily U member 1): implicated via orthology, IEA based on CYP2U1 (Hsa)
